Organism: Caenorhabditis elegans
Source: WormEnrichr library GO Biological Process 2018
Set type: genes annotated to a Gene Ontology biological process

Genes (13):
ceh-20, egl-27, hlh-14, ipla-1, lin-17, lin-18, mom-1, nob-1, npp-1, pop-1, psa-3, sys-1, toe-2

Gene set: regulation of asymmetric cell division (GO:0009786)
